Organism: Aspergillus nidulans FGSC A4
Source: Gene Ontology annotations
Aspect: molecular function
Evidence codes: IBA biological aspect of ancestor; IEA electronic annotation

Genes annotated directly (4):
- ANIA_04373 (uncharacterized protein): enables, IBA
- ANIA_05585 (3-keto-steroid reductase): enables, IBA
- ANIA_07926 (uncharacterized protein): enables, IBA
- ANIA_00521 (uncharacterized protein): enables, IBA; IEA

GO term: 3-beta-hydroxysteroid 3-dehydrogenase (NADP+) activity
Catalysis of the reaction: a 3-betahydroxyl sterol + NADP+ = a 3-oxosterol sterol + NADPH + H+.
Identifier: GO:0000253
Synonyms: 3-keto sterol reductase activity; 3-keto-steroid reductase activity
Parent terms: is a steroid dehydrogenase activity, acting on the CH-OH group of donors, NAD or NADP as acceptor
